GO term: mitotic spindle pole body
Species: Candida parapsilosis CDC317
Database: Gene Ontology annotations
Description: The microtubule organizing center that forms as part of the mitotic cell cycle; functionally homologous to the animal cell centrosome.
Identifier: GO:0044732
Parent terms: is a spindle pole body
Child terms with annotated genes: central plaque of mitotic spindle pole body (1); half bridge of mitotic spindle pole body (3); inner plaque of mitotic spindle pole body (2); outer plaque of mitotic spindle pole body (1); old mitotic spindle pole body (9); new mitotic spindle pole body (5)
Aspect: cellular component
Evidence codes: IEA electronic annotation

Genes annotated directly: located in, IEA (20):
TUB4 SOG2 SMT3 HRR25 DBF2 CPAR2_805780 CPAR2_201100 CPAR2_204760 CKA1 CLB2 CPAR2_201680 CDC15 KIN3 BUB1 CPAR2_600670 BUB2 IQG1 CMD1 TEM1 MAD2

Further genes annotated to more specific terms (5):
CPAR2_703120 MOB1 CPAR2_202320 CPAR2_602210 CDC28
